Set: cell-cell junction assembly (GO:0007043)
Species: Caenorhabditis elegans
Database: WormEnrichr library Coexpression Predicted GO Biological Process 2018
Set type: genes predicted for the term from their co-expression with genes already linked to it

Genes (200):
plx-2, egl-2, lam-1, plx-1, rpm-1, hecd-1, afd-1, lgl-1, jmjd-3.1, mrp-1, unc-16, src-1, nid-1, jph-1, grh-1, grk-2, dgk-1, twk-39, lin-59, dpy-22, egl-8, unc-70, plc-1, alg-1, olrn-1,
sid-3, ptl-1, cfi-1, vab-10, exc-7, unc-79, syg-2, coh-1, R09E10.5, gei-4, cdh-3, emb-9, let-2, sqt-3, slt-1, tln-1, cnt-2, B0198.3, aat-3, magi-1, ten-1, unc-32, snf-1, sup-26, lam-2,
sax-3, qui-1, dep-1, daf-3, eef-1A.2, daf-8, egl-43, hlb-1, cls-3, vab-1, slo-1, unc-5, syd-2, zag-1, hif-1, hst-3.2, col-76, unc-103, lrk-1, klc-2, frm-3, pat-3, dgn-1, nab-1, lin-14,
nsy-1, sma-9, jnk-1, unc-2, nlg-1, aex-3, rbc-1, kpc-1, che-3, tax-6, eps-8, unc-34, unc-33, cgef-1, cbp-1, sec-16A.2, elks-1, gpa-7, epi-1, mca-3, ldb-1, nurf-1, cst-2, syg-1, crb-1,
mapk-15, C24A8.6, zfp-1, unc-53, mig-6, gap-2, dop-6, pag-3, syd-1, sup-37, ssl-1, cdh-4, hpo-11, dyn-1, ceh-14, dys-1, egl-46, apa-2, daf-5, set-16, lad-2, grdn-1, gap-1, unc-73, unc-10,
ced-11, egl-30, deb-1, sel-2, ptp-3, clec-78, trp-2, pry-1, tol-1, unc-116, ebax-1, hsp-3, toca-1, chd-3, gpb-1, fmi-1, nhr-3, bug-1, let-526, ttx-1, let-805, col-99, lrp-2, unc-51, par-1,
unc-40, nhr-48, vps-50, lrch-1, F26A10.2, gck-4, nep-2, unc-44, sam-10, sad-1, egl-19, nkb-1, myrf-2, rimb-1, sma-1, hda-4, unc-9, rho-1, zoo-1, F47G4.4, tub-2, zfh-2, sea-2, mig-10, sdn-1,
ptrn-1, jac-1, atgp-1, egl-10, cam-1, unc-13, madd-2, ebp-1, lin-2, hbl-1, mab-20, lin-17, vab-19, shn-1, eat-6, dpy-23, tpa-1, sdc-3, ddr-1, ajm-1, unc-31, unc-18, spc-1, efn-4, gbb-1
